Compound: chloroxine
Species: Homo sapiens
Database: DSigDB
Evidence: PubChem bioassay activity

Targets (27):
- KCNQ1 (potassium voltage-gated channel subfamily Q member 1)
- TP53 (tumor protein p53): Potency 3.1623 uM
- OPRK1 (opioid receptor kappa 1): IC50 4.56 uM
- AR (androgen receptor): Potency 11.8832 uM
- APLNR (apelin receptor)
- NR3C1 (nuclear receptor subfamily 3 group C member 1)
- GMNN (geminin DNA replication inhibitor): Potency 3.7586 uM; Potency 6.6838 uM
- ESR1 (estrogen receptor 1): ER Potency (uM) 17.4422 uM; Potency 21.1317 uM
- TNF (tumor necrosis factor)
- TDP1 (tyrosyl-DNA phosphodiesterase 1): Potency 2.5929 uM; Potency 2.9093 uM; Potency 8.1995 uM; Potency 18.3564 uM
- CXCR6 (C-X-C motif chemokine receptor 6)
- VDR (vitamin D receptor)
- RBBP8 (RB binding protein 8, endonuclease)
- ATAD5 (ATPase family AAA domain containing 5): Potency 2.31 uM
- HSP90AA1 (heat shock protein 90 alpha family class A member 1): AC50_uM 1.045 uM
- AHR (aryl hydrocarbon receptor): Potency 4.7308 uM; AhR Potency (uM) 7.21552 uM
- HTT (huntingtin): Potency 8.9125 uM
- DRD3 (dopamine receptor D3)
- NOD2 (nucleotide binding oligomerization domain containing 2)
- EHMT2 (euchromatic histone lysine methyltransferase 2): Potency 39.8107 uM
- CYP19A1 (cytochrome P450 family 19 subfamily A member 1): Potency 11.8832 uM
- CCR6 (C-C motif chemokine receptor 6)
- PSMD14 (proteasome 26S subunit, non-ATPase 14)
- SLC12A5 (solute carrier family 12 member 5)
- SIX1 (SIX homeobox 1)
- NOD1 (nucleotide binding oligomerization domain containing 1)
- HSPB1 (heat shock protein family B (small) member 1): Ratio Potency (uM) 8.41202 uM
